# hexosyltransferase activity

Organism: Aspergillus nidulans FGSC A4
Source: Gene Ontology annotations
Aspect: molecular function
Evidence codes: IBA biological aspect of ancestor; IEA electronic annotation

Catalysis of the transfer of a hexosyl group from one compound (donor) to another (acceptor).

Genes annotated directly (1):
- ANIA_08444 (glycosyltransferase family 2 protein celA): enables, IBA

Genes annotated directly: enables, IEA (16):
ANIA_01607 ANIA_02563 ccg9 chsA chsB csmB ANIA_04367 tpsA csmA chsD chsC atg26 ANIA_04864 ANIA_00487 alg8 ANIA_00799

Further genes annotated to more specific terms (54):
- ANIA_08627 (uncharacterized protein)
- ANIA_03588 (dolichyl-P-Man:Man(7)GlcNAc(2)-PP-dolichol alpha-1,6-mannosyltransferase)
- ANIA_11141 (glucose N-acetyltransferase)
- ANIA_03729 (1,3-beta-D-glucan synthase)
- ags1 (alpha-1,3-glucan synthase agsB)
- pmt2 (dolichyl-phosphate-mannose-protein mannosyltransferase pmtA)
- ANIA_00636 (phosphatidylinositol N-acetylglucosaminyltransferase SPT14)
- ANIA_01620 (glycosyltransferase family 32 protein)
- pmt1 (dolichyl-phosphate-mannose-protein mannosyltransferase pmtB)
- ANIA_04824 (glycosyltransferase family 31 protein)
- gpi14
- ANIA_04991 (inositol phosphorylceramide synthase aurA)
- ANIA_10265 (ANP1/MMN9/VAN1 family protein)
- ANIA_10060 (putative glycogen debranching enzyme Gdb1)
- ANIA_05663 (glycosyltransferase family 31 protein)
- ANIA_04395 (ANP1/MMN9/VAN1 family protein)
- pmt4 (dolichyl-phosphate-mannose-protein mannosyltransferase)
- ANIA_07715 (dolichyl-phosphate beta-glucosyltransferase)
- ANIA_11144 (uncharacterized protein)
- ANIA_00265 (UDP-N-acetylglucosaminyltransferase)
- ANIA_06534 (mannosylinositol phosphorylceramide synthase catalytic subunit surA)
- ANIA_06874 (GDP-Man:Man(1)GlcNAc(2)-PP-dolichol alpha-1,3-mannosyltransferase)
- glpV (glycogen phosphorylase)
- ANIA_07672 (mannosyltransferase complex subunit MNN9)
- ANIA_07534 (glycosyltransferase family 32 protein)
- ANIA_08986 (uncharacterized protein)
- be1
- ags2 (alpha-1,3-glucan synthase agsA)
- alg10 (dolichyl-P-Glc:Glc(2)Man(9)GlcNAc(2)-PP-dolichol alpha-1,2- glucosyltransferase)
- smp3 (glycosylphosphatidylinositol-alpha 1,2 mannosyltransferase smp3)
- ANIA_08119 (glycosyltransferase family 15 protein)
- ANIA_00086 (glycosyltransferase family 15 protein)
- ANIA_04716 (glycosyltransferase family 32 protein)
- ANIA_02015 (glycosyltransferase family 31 protein)
- ANIA_04947 (dolichyl-phosphate beta-D-mannosyltransferase)
- ANIA_05346 (chitobiosyldiphosphodolichol beta-1,4 mannosyltransferase)
- ANIA_10118 (dolichyl-P-Man:Man(6)GlcNAc(2)-PP-dolichol alpha-1,2-mannosyltransferase)
- ANIA_07562 (putative alpha-1,6-mannosyltransferase subunit)
- ANIA_04623 (putative UDP-glucose:glycoprotein glucosyltransferase)
- ANIA_01455 (dolichyl-diphosphooligosaccharide--protein glycosyltransferase subunit STT3)
- ANIA_01969 (putative alpha-1,6-mannosyltransferase subunit)
- ANIA_05725 (alpha-1,2-mannosyltransferase ALG11)
- ANIA_08806 (putative ceramide glucosyltransferase)
- ANIA_11000 (glycosyltransferase family 32 protein)
- ANIA_06857 (alpha-mannosyltransferase)
- gpi10 (putative glycosylphosphatidylinositol-alpha 1,2 mannosyltransferase)
- ANIA_03874 (protein aglF)
- ANIA_02752 (glycosyltransferase family 15 protein)
- ANIA_08639 (trehalose-6-phosphate synthase)
- alg3 (dolichyl-P-Man:Man(5)GlcNAc(2)-PP-dolichol alpha-1,3-mannosyltransferase)
- ANIA_08010 (glycogen (starch) synthase)
- ANIA_02626 (glycosyltransferase family 32 protein)
- ANIA_06571 (alpha-mannosyltransferase)
- ANIA_04082 (glycogenin)

Identifier: GO:0016758
Synonyms: transferase activity, transferring hexosyl groups
Parent terms: is a glycosyltransferase activity
Child terms with annotated genes: mannosyltransferase activity (30); 1,4-alpha-glucan branching enzyme activity (1); 4-alpha-glucanotransferase activity (1); oligosaccharyl transferase activity (1); 1,4-alpha-oligoglucan phosphorylase activity (1); acetylglucosaminyltransferase activity (13); galactosyltransferase activity (4); inositol phosphoceramide synthase activity (1); glucosyltransferase activity (12); alpha-1,3-glucan synthase activity (2)
